# regulation of calcium-mediated signaling (GO:0050848)

Organism: Drosophila melanogaster
Source: FlyEnrichr library GO Biological Process GeneRIF Predicted zscore
Set type: genes predicted for the term from their co-expression with genes already linked to it

Genes (84):
alpha-Spec, AP-2alpha, Apc, Asx, Atx2, Axn, boss, bs, Ca-alpha1D, cac, Cadps, Calx, CanA1, cno, ct, Dab, DCTN1-p150, Dhc64C, DMAP1, dnr1, dom, DopEcR, Dscam1, Dys, EndoA,
Fife, flfl, ftz-f1, Fur1, GluClalpha, hiw, hppy, htt, Ir84a, Kdm2, Khc-73, lap, Letm1, LIMK1, Mmp2, mon2, na, NaCP60E, Nmdar1, nompC, NSD, oxt, pan, pasha, Pi4KIIIalpha,
Piezo, Prosap, psq, Pvr, pyd, qvr, Rbcn-3A, RhoGAP100F, sdk, shn, shot, Sik3, siz, sky, sli, slo, Snoo, spen, spg, Spt5, Srrm1, ssx, su(Hw), syd, Syx1A,
tay, Ten-m, trio, trr, tutl, unc79, unc80, Vav, Vps13
